Organism: Homo sapiens
Source: Harmonizome dataset GO Biological Process Annotations 2025
Set type: biological process
Association: gene-biological process associations from curated gene annotations
Measurement: association by literature curation

Genes (54):
- ABCA12 (ATP binding cassette subfamily A member 12)
- ABCA2 (ATP binding cassette subfamily A member 2)
- ACER1 (alkaline ceramidase 1)
- ACER2 (alkaline ceramidase 2)
- ACER3 (alkaline ceramidase 3)
- AGK (acylglycerol kinase)
- ALOX12B (arachidonate 12-lipoxygenase, 12R type)
- ALOXE3 (arachidonate epidermal lipoxygenase 3)
- ASAH1 (N-acylsphingosine amidohydrolase 1)
- ASAH2 (N-acylsphingosine amidohydrolase 2)
- CEL (carboxyl ester lipase)
- CERK (ceramide kinase)
- CERS1 (ceramide synthase 1)
- CERS2 (ceramide synthase 2)
- CERS3 (ceramide synthase 3)
- CERS4 (ceramide synthase 4)
- CERS6 (ceramide synthase 6)
- CLN6 (CLN6 transmembrane ER protein)
- CLN8 (CLN8 transmembrane ER and ERGIC protein)
- CYP4F22 (cytochrome P450 family 4 subfamily F member 22)
- DEGS1 (delta 4-desaturase, sphingolipid 1)
- DEGS2 (delta 4-desaturase, sphingolipid 2)
- FA2H (fatty acid 2-hydroxylase)
- FUT3 (fucosyltransferase 3 (Lewis blood group))
- FUT5 (fucosyltransferase 5)
- FUT6 (fucosyltransferase 6)
- FUT7 (fucosyltransferase 7)
- GBA1 (glucosylceramidase beta 1)
- MECR (mitochondrial trans-2-enoyl-CoA reductase)
- NSMAF (neutral sphingomyelinase activation associated factor)
- ORMDL1 (ORMDL sphingolipid biosynthesis regulator 1)
- ORMDL2 (ORMDL sphingolipid biosynthesis regulator 2)
- ORMDL3 (ORMDL sphingolipid biosynthesis regulator 3)
- PLA2G15 (phospholipase A2 group XV)
- PLPP1 (phospholipid phosphatase 1)
- PLPP2 (phospholipid phosphatase 2)
- PLPP3 (phospholipid phosphatase 3)
- PNPLA1 (patatin like domain 1, omega-hydroxyceramide transacylase)
- SAMD8 (sterile alpha motif domain containing 8)
- SGMS1 (sphingomyelin synthase 1)
- SGMS2 (sphingomyelin synthase 2)
- SGPL1 (sphingosine-1-phosphate lyase 1)
- SMPD1 (sphingomyelin phosphodiesterase 1)
- SMPD2 (sphingomyelin phosphodiesterase 2)
- SMPD4 (sphingomyelin phosphodiesterase 4)
- SPTLC1 (serine palmitoyltransferase long chain base subunit 1)
- SPTLC2 (serine palmitoyltransferase long chain base subunit 2)
- SPTLC3 (serine palmitoyltransferase long chain base subunit 3)
- SPTSSA (serine palmitoyltransferase small subunit A)
- SPTSSB (serine palmitoyltransferase small subunit B)
- ST6GALNAC3 (ST6 N-acetylgalactosaminide alpha-2,6-sialyltransferase 3)
- ST6GALNAC6 (ST6 N-acetylgalactosaminide alpha-2,6-sialyltransferase 6)
- TLCD3B (TLC domain containing 3B)
- TM9SF2 (transmembrane 9 superfamily member 2)

Gene set: ceramide metabolic process
The chemical reactions and pathways involving ceramides, any N-acylated sphingoid. (Gene Ontology, GO_0006672)
Link: http://amigo.geneontology.org/amigo/term/GO:0006672
